GO term: synaptic vesicle lumen
Species: Homo sapiens
Database: Gene Ontology annotations
Description: The volume enclosed by the synaptic vesicle membrane.
Identifier: GO:0034592
Parent terms: is a cytoplasmic vesicle lumen; part of synaptic vesicle
Aspect: cellular component
Evidence codes: IEA electronic annotation

Genes annotated directly (1):
- PENK (proenkephalin): is active in, IEA
